Organism: Danio rerio
Source: Alliance of Genome Resources disease annotations
Evidence codes: IEA electronic annotation

Associated genes (2):
- tjp2a (tight junction protein 2a (zona occludens 2)): implicated via orthology, IEA based on TJP2 (Hsa)
- tjp2b (tight junction protein 2b (zona occludens 2)): implicated via orthology, IEA based on TJP2 (Hsa)

Disease: familial hypercholanemia 1
A steroid inherited metabolic disorder characterized by elevated concentrations of bile acids (usually conjugated), itching, and fat malabsorption, leading to poor overall growth and deficiencies of fat-soluble vitamins that has material basis in homozygous mutation in the TJP2 gene on chromosome 9q21.
Identifier: DOID:0061181
Synonyms: FHCA1
Parent terms: is a autosomal recessive disease; is a Familial Hypercholanemia
